Organism: Homo sapiens
Source: Probes & Drugs

Targets (51):
- ADGRF1 (adhesion G protein-coupled receptor F1): cellular pActivity 5.41
- ADRA2A (adrenoceptor alpha 2A): biochemical pActivity 6.36; cellular pActivity 5.46
- ADRA2B (adrenoceptor alpha 2B): biochemical pActivity 6.18
- ADRA2C (adrenoceptor alpha 2C): biochemical pActivity 6.15
- ALDH1A1 (aldehyde dehydrogenase 1 family member A1): biochemical pActivity 4.5
- ALOX15 (arachidonate 15-lipoxygenase): biochemical pActivity 4.9
- APLNR (apelin receptor): cellular pActivity 5.47
- C5AR1 (complement C5a receptor 1): cellular pActivity 5.23
- CHRM1 (cholinergic receptor muscarinic 1): biochemical pActivity 5.72
- CHRM2 (cholinergic receptor muscarinic 2): biochemical pActivity 6.19; cellular pActivity 5.32
- CYP1A2 (cytochrome P450 family 1 subfamily A member 2): biochemical pActivity 4.4
- CYP2D6 (cytochrome P450 family 2 subfamily D member 6 (gene/pseudogene)): biochemical pActivity 4.9
- CYP3A4 (cytochrome P450 family 3 subfamily A member 4): biochemical pActivity 4.8
- FFAR4 (free fatty acid receptor 4): cellular pActivity 5.48
- FFP: biochemical pActivity 4.25
- FPR1 (formyl peptide receptor 1): cellular pActivity 4.85
- FPR2 (formyl peptide receptor 2): cellular pActivity 5.29
- FPR3 (formyl peptide receptor 3): cellular pActivity 5.38
- GLP1R (glucagon like peptide 1 receptor): cellular pActivity 5.42
- GPR119 (G protein-coupled receptor 119): cellular pActivity 5.42
- GPR183 (G protein-coupled receptor 183): cellular pActivity 5.3
- GPR35 (G protein-coupled receptor 35): cellular pActivity 5.39
- GPR65 (G protein-coupled receptor 65): cellular pActivity 5.41
- HPGD (15-hydroxyprostaglandin dehydrogenase): biochemical pActivity 4.7
- HRH3 (histamine receptor H3): biochemical pActivity 6.15
- HSD17B10 (hydroxysteroid 17-beta dehydrogenase 10): biochemical pActivity 4.4
- HTR1A (5-hydroxytryptamine receptor 1A): partial agonist; biochemical pActivity 6.3
- HTR1B (5-hydroxytryptamine receptor 1B): partial agonist; biochemical pActivity 9.0
- HTR1D (5-hydroxytryptamine receptor 1D): partial agonist; biochemical pActivity 7.6
- HTR1E (5-hydroxytryptamine receptor 1E): biochemical pActivity 6.01
- HTR1F (5-hydroxytryptamine receptor 1F): biochemical pActivity 6.0
- HTR2A (5-hydroxytryptamine receptor 2A): agonist; biochemical pActivity 7.3
- HTR2B (5-hydroxytryptamine receptor 2B): partial agonist; biochemical pActivity 5.8
- HTR2C (5-hydroxytryptamine receptor 2C): partial agonist; biochemical pActivity 6.8
- HTR5A (5-hydroxytryptamine receptor 5A): biochemical pActivity 5.93
- HTR6 (5-hydroxytryptamine receptor 6): biochemical pActivity 5.5
- HTR7 (5-hydroxytryptamine receptor 7): biochemical pActivity 5.96
- KDM4E (lysine demethylase 4E): biochemical pActivity 4.4
- KMT2A (lysine methyltransferase 2A): biochemical pActivity 4.78
- LEF: biochemical pActivity 4.8
- MAPK1 (mitogen-activated protein kinase 1): biochemical pActivity 4.5
- MAPT (microtubule associated protein tau): biochemical pActivity 4.7
- MEN1 (menin 1): biochemical pActivity 4.78
- RORC (RAR related orphan receptor C): biochemical pActivity 4.72
- S1PR1 (sphingosine-1-phosphate receptor 1): cellular pActivity 5.41
- SIGMAR1 (sigma receptor chaperone 1): biochemical pActivity 5.51
- SLC6A2 (solute carrier family 6 member 2): biochemical pActivity 6.18
- SLC6A3 (solute carrier family 6 member 3): biochemical pActivity 6.01
- SLC6A4 (solute carrier family 6 member 4): biochemical pActivity 6.08
- TMEM97 (transmembrane protein 97): biochemical pActivity 6.16
- TP53 (tumor protein p53): biochemical pActivity 4.85

Compound: SB 216641
